Gene set: pof
Species: Homo sapiens
Database: Harmonizome dataset GeneRIF Biological Term Annotations
Set type: biological term
Association: gene-biological term associations from literature-supported statements describing functions of genes
Measurement: association by literature curation

Genes (25):
FOXO3, BBS9, INHA, FSHR, AR, ESR1, PCMT1, SOHLH2, NOBOX, FOXL2, HSD17B4, NR5A1, BMP15, INHBA, GPR3, GDF9, IGF2R, ADAMTS19, ADIPOQ, FOXE1, INHBB, FMR1, DIAPH2, PTEN, FOXO1
